Organism: Homo sapiens
Source: miEAA, miRPathDB GO Biological process mature

microRNAs (4):
- hsa-miR-615-3p
- hsa-miR-1301-3p
- hsa-miR-130a-3p
- hsa-miR-130b-3p

microRNA set: nucleotide-excision repair preincision complex assembly
